# astrocytoma

Organism: Homo sapiens
Source: Harmonizome dataset DISEASES Experimental Gene-Disease Association Evidence Scores
Set type: disease
Association: gene-disease associations by integrating evidence from experimental studies
Measurement: genetic association by data aggregation from genome-wide association and other genetic association studies

A glial tumor of the brain or spinal cord showing astrocytic differentiation. It includes the following clinicopathological entities: pilocytic astrocytoma, diffuse astrocytoma, anaplastic astrocytoma, pleomorphic xanthoastrocytoma, subependymal giant cell astrocytoma, and glioblastoma.. Neoplasms of the brain and spinal cord derived from glial cells which vary from histologically benign forms to highly anaplastic and malignant tumors. Fibrillary astrocytomas are the most common type and may be classified in order of increasing malignancy (grades I through IV). In the first two decades of life, astrocytomas tend to originate in the cerebellar hemispheres; in adults, they most frequently arise in the cerebrum and frequently undergo malignant transformation (MeSH).|Neoplasms of the brain and spinal cord derived from glial cells which vary from histologically benign forms to highly anaplastic and malignant tumors. Fibrillary astrocytomas are the most common type and may be classified in order of increasing malignancy (grades I through IV). In the first two decades of life, astrocytomas tend to originate in the cerebellar hemispheres; in adults, they most frequently arise in the cerebrum and frequently undergo malignant transformation. (From Devita et al., Cancer: Principles and Practice of Oncology, 5th ed, pp2013-7; Holland et al., Cancer Medicine, 3d ed, p1082) (Experimental Factor Ontology, EFO_0000272)

Genes (1):
SSBP2
